Organism: Homo sapiens
Source: Enrichr library DepMap CRISPR GeneDependency CellLines 2023
Set type: genes whose CRISPR knockout reduces the fitness of a cancer cell line
Resource: https://depmap.org/

Genes (288):
ABHD15, ADPRS, AGO1, AKIRIN1, ALAS1, AMY2A, AP3S1, ARHGAP27, ARID2, ARL10, ASCC3, ASCL1, ATP23, ATP5MC1, ATP5ME, ATP5MK, ATXN2, BCOR, BMF, BNIP3, BTAF1, BTBD17, BTBD9, C1orf122, CA5A,
CBX1, CDC25B, CDS2, CEP131, CHD8, CIAO2A, CIMIP2A, CIT, CITED4, CKS2, CLCN6, CLK2, CMC1, CMIP, CNIH4, CNOT9, COA5, COA7, COQ2, COX10, COX4I1, COX5B, COX6C, COXFA4, CPAMD8,
CPOX, CRIPT, CROCC, CTAGE9, CUL9, CYC1, CYFIP1, DDA1, DEF8, DEFB129, DET1, DICER1, DPH6, DROSHA, DUXA, E2F1, E2F3, EDC4, EFHD2, ENSA, EPC2, EPN3, EPOP, ERAL1, EXOC8,
FAM229A, FAM50A, FBLIM1, FKBP1A, FOXA1, FOXA2, FPGS, GCSH, GJA3, GLRX5, GML, GOLGA8N, GOLGA8R, GPATCH1, H1-2, H1-8, H2AC25, H2BC26, H4C7, HIGD2A, HNRNPR, HOXB5, HOXC10, IL18, IMPDH2,
INS, INTS10, IPPK, IRS2, JUNB, KAT2A, KCNJ9, KIF18B, KIF1B, KLF16, KLHDC8A, KPNA2, KRT33A, KRTAP10-1, KRTAP10-9, KRTAP12-4, LIG1, LLPH, LRRC37A2, LRRC37B, LST1, MACF1, MED10, MED7, MEIOC,
METTL17, MIB1, MICOS10, MIMS1, MKRN1, MRPL14, MRPL16, MRPL17, MRPL18, MRPL19, MRPL54, MRPL58, MRPL9, MRPS25, MRPS26, MRPS28, MRPS30, MRPS9, MT1G, MT1X, MTRF1L, MYCL, NAA30, NAA38, NABP2,
NAMPT, NDE1, NDUFA2, NDUFA6, NDUFA8, NDUFA9, NDUFB4, NDUFB8, NDUFS2, NFE2L3, NFRKB, NFYA, NISCH, NMNAT1, NUDT16L1, NXT1, OR1E2, OR2T2, OR2T27, OR4K1, OR4N2, OR5AU1, OR6C6, OR8A1, P3H1,
PAPPA, PARS2, PBRM1, PC, PCBD2, PDSS1, PEF1, PEX6, PFAS, PGP, PHF21A, PIGS, PLEKHM1, PNKP, POC1A, POM121, PPIAL4G, PRAMEF18, PRDM10, PRORP, PRUNE1, PTMS, RAB10, RAB11A, RABL2A,
RARS2, RBM10, RBM12, RCC1L, RDM1, RHBDF1, RHOF, RNF123, RNF168, RPRD2, RPUSD4, RSPH9, RTN3, RTN4IP1, SCG5, SELENOW, SETD2, SGPP1, SHLD2, SIGLEC11, SIX1, SLC19A3, SLC25A41, SLC25A5, SLC25A51,
SLC2A1, SLC3A2, SLC7A1, SLIRP, SMG8, SNAP29, SNRNP48, SOX2, SPAG5, SPINT1, SPTAN1, SQLE, SREK1IP1, SRSF4, SSBP3, SSX5, STAMBP, STK40, STXBP1, SUPT20H, SUZ12, SVBP, TADA2A, TADA3, TAF5L,
TCERG1, TEFM, THAP5, TIMM8A, TMEM167A, TMEM230, TMEM242, TOR1AIP2, TOR2A, TOX4, TRIM43, TRIM61, TSPYL5, TSR3, TSSK3, TTYH2, TWF1, TWF2, TXNRD1, UBE2H, UBE2V1, UBE2Z, UBR5, UCN, UQCRQ,
USP18, VOPP1, VPS4A, VTI1B, WDTC1, WNT7A, YEATS2, ZBED11, ZFC3H1, ZNF181, ZNF322, ZNF593, ZNF695

Set: NCI-H1092
